# metanephric descending thin limb development

Organism: Rattus norvegicus
Source: Gene Ontology annotations
Aspect: biological process
Evidence codes: IEA electronic annotation; ISO sequence orthology

The process whose specific outcome is the progression of the metanephric descending thin limb over time, from its formation to the mature structure. The metanephric descending thin limb is a part of the metanephric loop of Henle situated just after the proximal straight tubule (S3). It extends to the tip of the metanephric loop of Henle.

Genes annotated directly (1):
- Aqp1 (aquaporin 1): involved in, IEA; ISO

Identifier: GO:0072220
Parent terms: is a descending thin limb development; part of metanephric loop of Henle development
